Organism: Schizosaccharomyces pombe
Source: PomBase single-locus phenotype annotations

Genes whose perturbation gives this phenotype (3):
- isp6 (vacuolar serine protease Isp6): isp6delta (deletion, Enzyme assay data) PMID:21153812
- cpy1: cpy1(C627T) (amino_acid_mutation, Not assayed or wild type, Enzyme assay data) PMID:9209031
- psp3 (serine protease Psp3): psp3delta (deletion, Enzyme assay data) PMID:21153812

Phenotype: decreased carboxypeptidase activity
A molecular function phenotype in which the observed rate of a carboxypeptidase activity is decreased.
Identifier: FYPO:0005256
Synonyms: reduced carboxypeptidase activity
Parent terms: is a decreased catalytic activity; is a abnormal carboxypeptidase activity
